Organism: Homo sapiens
Source: Enrichr library Achilles fitness
Set type: genes whose shRNA knockdown changes the fitness of a cancer cell line more than in other lines
Resource: http://www.broadinstitute.org/achilles

Fitness increased (74):
ACVR1 AGAP6 AGPAT3 AGPS ANKRD17 ARPC4 ARPC4-TTLL3 ART5 ATP2C2 ATP5F1A ATP6V0C BARHL1 BEGAIN CENPF CNGA2 CTR9 DDX46 DUSP18 EEF1A1 EFTUD2 FLG2 FRAT1 GUK1 H2AC11 H2AC16
HABP2 HAS1 HERC1 HGS HK3 IFNA8 IL6R INSM2 KRT4 LPCAT2 MCM3 MXRA5 MYO18A NPEPPS OGDH PBX2 POLA2 POLR2H PPP1R3F PRDM10 PSMB3 PSME1 PUF60 QDPR RAB6B
RGS16 RNASE8 ROCK1 RPL31 RPL7 RPS13 RPS6 SIRT5 SLC17A4 SLC23A1 SLC26A6 SLC27A6 SLC36A1 SMARCB1 SPTLC1 SRM SUZ12 TCEA1 TIMP3 ULBP1 VARS1 ZFP36L2 ZNF239 ZNF579

Fitness decreased (140):
- ABCA5 (ATP binding cassette subfamily A member 5)
- ADAMTSL4 (ADAMTS like 4)
- ADGRD1 (adhesion G protein-coupled receptor D1)
- ADGRG6 (adhesion G protein-coupled receptor G6)
- ANK1 (ankyrin 1)
- ANTXR2 (ANTXR cell adhesion molecule 2)
- ANXA7 (annexin A7)
- AOC2 (amine oxidase copper containing 2)
- AP4S1 (adaptor related protein complex 4 subunit sigma 1)
- API5 (apoptosis inhibitor 5)
- APLP1 (amyloid beta precursor like protein 1)
- BAAT (bile acid-CoA:amino acid N-acyltransferase)
- BCL2L1 (BCL2 like 1)
- C5 (complement C5)
- CALML4 (calmodulin like 4)
- CASP8AP2 (caspase 8 associated protein 2)
- CBLL2 (Cbl proto-oncogene like 2)
- CD274 (CD274 molecule)
- CHRNA3 (cholinergic receptor nicotinic alpha 3 subunit)
- CLEC4F (C-type lectin domain family 4 member F)
- COG2 (component of oligomeric golgi complex 2)
- COPA (coat protein complex I subunit alpha)
- CRACR2A (calcium release activated channel regulator 2A)
- CRELD1 (CRELD disulfide isomerase 1)
- CRLF3 (cytokine receptor like factor 3)
- CTU1 (cytosolic thiouridylase subunit 1)
- CYP2B6 (cytochrome P450 family 2 subfamily B member 6)
- DDX19B (DEAD-box helicase 19B)
- DEFB1 (defensin beta 1)
- DEPP1 (DEPP autophagy regulator 1)
- DLX1 (distal-less homeobox 1)
- DLX3 (distal-less homeobox 3)
- DRP2 (dystrophin related protein 2)
- EBNA1BP2 (EBNA1 binding protein 2)
- ECH1 (enoyl-CoA hydratase 1)
- ELAVL2 (ELAV like RNA binding protein 2)
- ELP3 (elongator acetyltransferase complex subunit 3)
- ENPP2 (ectonucleotide pyrophosphatase/phosphodiesterase 2)
- ENPP3 (ectonucleotide pyrophosphatase/phosphodiesterase 3)
- ESCO1 (establishment of sister chromatid cohesion N-acetyltransferase 1)
- F3 (coagulation factor III, tissue factor)
- FBN2 (fibrillin 2)
- FER (FER tyrosine kinase)
- FGD4 (FYVE, RhoGEF and PH domain containing 4)
- FOXI1 (forkhead box I1)
- GABBR2 (gamma-aminobutyric acid type B receptor subunit 2)
- GGH (gamma-glutamyl hydrolase)
- GPR143 (G protein-coupled receptor 143)
- GRIA2 (glutamate ionotropic receptor AMPA type subunit 2)
- GRINA (glutamate ionotropic receptor NMDA type subunit associated protein 1)
- GTPBP3 (GTP binding protein 3, mitochondrial)
- GUCY1A2 (guanylate cyclase 1 soluble subunit alpha 2)
- H3C11 (H3 clustered histone 11)
- HAUS1 (HAUS augmin like complex subunit 1)
- HMSD (histocompatibility minor serpin domain containing)
- HNRNPH2 (heterogeneous nuclear ribonucleoprotein H2)
- HSDL2 (hydroxysteroid dehydrogenase like 2)
- ITGAV (integrin subunit alpha V)
- KCNA6 (potassium voltage-gated channel subfamily A member 6)
- KIF1C (kinesin family member 1C)
- KIR2DS4 (killer cell immunoglobulin like receptor, two Ig domains and short cytoplasmic tail 4 (gene/pseudogene))
- KLK15 (kallikrein related peptidase 15)
- LPAR4 (lysophosphatidic acid receptor 4)
- LSM1 (LSM1 homolog, mRNA degradation associated)
- LUC7L2 (LUC7 like 2, pre-mRNA splicing factor)
- LYPLA1 (lysophospholipase 1)
- MAN1A1 (mannosidase alpha class 1A member 1)
- MATN3 (matrilin 3)
- MMP28 (matrix metallopeptidase 28)
- MYBL1 (MYB proto-oncogene like 1)
- MYCBP2 (MYC binding protein 2)
- NAV3 (neuron navigator 3)
- NFRKB (nuclear factor related to kappaB binding protein)
- NKX2-5 (NK2 homeobox 5)
- NOP16 (NOP16 nucleolar protein)
- NUB1 (negative regulator of ubiquitin like proteins 1)
- OR13A1 (olfactory receptor family 13 subfamily A member 1)
- OR1S1 (olfactory receptor family 1 subfamily S member 1)
- OR1S2 (olfactory receptor family 1 subfamily S member 2)
- OR2G2 (olfactory receptor family 2 subfamily G member 2)
- OR2T12 (olfactory receptor family 2 subfamily T member 12)
- OR2T4 (olfactory receptor family 2 subfamily T member 4)
- OR56B1 (olfactory receptor family 56 subfamily B member 1)
- PAFAH1B1 (platelet activating factor acetylhydrolase 1b regulatory subunit 1)
- PDCD1 (programmed cell death 1)
- PFAS (phosphoribosylformylglycinamidine synthase)
- PHF6 (PHD finger protein 6)
- PLA2R1 (phospholipase A2 receptor 1)
- PLXNA4 (plexin A4)
- PNLIPRP1 (pancreatic lipase related protein 1)
- POLDIP3 (DNA polymerase delta interacting protein 3)
- POLL (DNA polymerase lambda)
- PON2 (paraoxonase 2)
- PPP1R12A (protein phosphatase 1 regulatory subunit 12A)
- PRRG4 (proline rich and Gla domain 4)
- PSMC4 (proteasome 26S subunit, ATPase 4)
- PTPN1 (protein tyrosine phosphatase non-receptor type 1)
- RAB31 (RAB31, member RAS oncogene family)
- RAPGEF1 (Rap guanine nucleotide exchange factor 1)
- RBM47 (RNA binding motif protein 47)
- RBP4 (retinol binding protein 4)
- RNASE4 (ribonuclease A family member 4)
- RNF168 (ring finger protein 168)
- RPL36A-HNRNPH2 (RPL36A-HNRNPH2 readthrough)
- RSPH1 (radial spoke head component 1)
- SASH3 (SAM and SH3 domain containing 3)
- SCAP (SREBF chaperone)
- SCN11A (sodium voltage-gated channel alpha subunit 11)
- SEM1 (SEM1 26S proteasome subunit)
- SEPTIN3 (septin 3)
- SGPL1 (sphingosine-1-phosphate lyase 1)
- SLC10A5 (solute carrier family 10 member 5)
- SLC14A2 (solute carrier family 14 member 2)
- SLC16A4 (solute carrier family 16 member 4)
- SLC18B1 (solute carrier family 18 member B1)
- SLC39A1 (solute carrier family 39 member 1)
- SNTB2 (syntrophin beta 2)
- SPR (sepiapterin reductase)
- SPTAN1 (spectrin alpha, non-erythrocytic 1)
- SRI (sorcin)
- STRN3 (striatin 3)
- STX17 (syntaxin 17)
- STX6 (syntaxin 6)
- SYT11 (synaptotagmin 11)
- SYTL2 (synaptotagmin like 2)
- TAP2 (transporter 2, ATP binding cassette subfamily B member)
- TAS2R45 (taste 2 receptor member 45)
- TAS2R50 (taste 2 receptor member 50)
- TCF3 (transcription factor 3)
- TM9SF3 (transmembrane 9 superfamily member 3)
- TMED6 (transmembrane p24 trafficking protein 6)
- TMEM14A (transmembrane protein 14A)
- TMPRSS11D (transmembrane serine protease 11D)
- TXNDC8 (thioredoxin domain containing 8)
- USP30 (ubiquitin specific peptidase 30)
- WDR33 (WD repeat domain 33)
- WNT9B (Wnt family member 9B)
- ZCCHC3 (zinc finger CCHC-type containing 3)
- ZNF555 (zinc finger protein 555)
- ZNF610 (zinc finger protein 610)

Gene set: PANC1005-pancreas
